Organism: Homo sapiens
Source: Harmonizome dataset GeneRIF Biological Term Annotations
Set type: biological term
Association: gene-biological term associations from literature-supported statements describing functions of genes
Measurement: association by literature curation

Genes (172):
ABCA3, ABCE1, ADAM10, ADAR, ADIPOQ, AIFM1, AKT1, APC, APOB, APOBEC3G, APP, AQP1, AQP2, AQP4, ASIC1, AZIN2, B2M, BCL10, BDKRB2, BDNF, BIN1, BRCA1, BUB3, CALR, CAMLG,
CAMP, CARD11, CASP3, CAV3, CCNB1, CCNH, CD207, CD320, CD38, CDC25C, CDC37, CDH1, CDK1, CDK4, CDK7, CDKN2A, CDSN, CENPE, CFB, CFL1, CFTR, CGN, CHD1, CHGA, CHST6,
CIAO2B, CLN5, COL1A1, COL6A2, CR1, CRKL, CST3, CSTA, CSTB, CXCL16, DEFA5, DEFB103B, DICER1, DKK4, EGFR, ELN, ERG, ESR1, F8, FADS1, FXN, GP6, GPX4, HBB, HGS,
HSP90AA1, HTT, HYPK, IAPP, INS, ITGAL, ITGAM, ITGAX, KCNH2, KCNH5, KCNQ1, KCTD5, KIF1A, KRT1, KRT12, KRTAP24-1, LMNA, MAPT, MBL2, MCM5, MEN1, MIF, MMP7, MS4A1, MUC1,
MYBPC3, NDC80, NEWENTRY, NGF, NOS1, NOS2, NOS3, NOX1, NT5E, NTF3, NTRK1, NTRK2, NTRK3, NUP214, PARN, PCCA, PCCB, PDCD6IP, PLAU, POLR1A, POLR1C, POLR1D, POU5F1, PRF1, PRKCI,
PRKDC, PSENEN, PVR, RAB11A, RAD51, RAP1B, RELA, RORA, RUVBL1, RUVBL2, S100A4, SEC13, SEC31A, SELPLG, SERPINB3, SFTPA1, SFTPA2, SIAH1, SLC12A7, SLC17A7, SLC19A1, SLC4A1, SNCA, STIM1, SURF1,
TARBP2, TERF1, TERF2, TERT, TGFBI, TLR1, TLR2, TM9SF1, TMPRSS2, TNFSF10, TNFSF12, TP53, TP73, TPM1, TRO, TSG101, TXNDC16, UPK1A, VWF, XPO1, XRCC5, XRCC6

Gene list: microscopy
